Fatiguable weakness of proximal limb muscles
Homo sapiens, Human Phenotype Ontology gene annotations

A type of weakness of a skeletal muscle of proximal part of a limb that occurs after a muscle group is used and lessens if the muscle group has some rest. That is, there is diminution of strength with repetitive muscle actions.

Identifier: HP:0030200
Parent terms: is a Fatigable weakness of skeletal muscles

Genes with this phenotype in their diseases (22):
- ACTA1 (actin alpha 1, skeletal muscle): Typical nemaline myopathy (ORPHA:171436, occasional)
- ATRX (ATRX chromatin remodeler): Cushing disease (ORPHA:96253, frequent)
- BRAF (B-Raf proto-oncogene, serine/threonine kinase): Cushing disease (ORPHA:96253, frequent)
- CASQ1 (calsequestrin 1): Tubular aggregate myopathy (ORPHA:2593, very frequent)
- CDH23 (cadherin related 23): Cushing disease (ORPHA:96253, frequent)
- CFL2 (cofilin 2): Typical nemaline myopathy (ORPHA:171436, occasional)
- FLNC (filamin C): FLNC-related handgrip and calf weakness-distal myopathy (ORPHA:63273, occasional)
- KCNK9 (potassium two pore domain channel subfamily K member 9): Birk-Barel syndrome (ORPHA:166108, frequent)
- KLHL41 (kelch like family member 41): Typical nemaline myopathy (ORPHA:171436, occasional)
- LMOD3 (leiomodin 3): Typical nemaline myopathy (ORPHA:171436, occasional)
- MYPN (myopalladin): Cap myopathy (ORPHA:171881, occasional)
- NEB (nebulin): Typical nemaline myopathy (ORPHA:171436, occasional)
- NR3C1 (nuclear receptor subfamily 3 group C member 1): Cushing disease (ORPHA:96253, frequent)
- ORAI1 (ORAI calcium release-activated calcium modulator 1): Tubular aggregate myopathy (ORPHA:2593, very frequent)
- STIM1 (stromal interaction molecule 1): Tubular aggregate myopathy (ORPHA:2593, very frequent)
- SYNE1 (spectrin repeat containing nuclear envelope protein 1): Autosomal recessive myogenic arthrogryposis multiplex congenita (ORPHA:319332, very frequent)
- TFG (trafficking from ER to golgi regulator): Hereditary motor and sensory neuropathy, Okinawa type (ORPHA:90117, very frequent)
- TP53 (tumor protein p53): Cushing disease (ORPHA:96253, frequent)
- TPM2 (tropomyosin 2): Typical nemaline myopathy (ORPHA:171436, occasional); Cap myopathy (ORPHA:171881, occasional)
- TPM3 (tropomyosin 3): Cap myopathy (ORPHA:171881, occasional)
- USP48 (ubiquitin specific peptidase 48): Cushing disease (ORPHA:96253, frequent)
- USP8 (ubiquitin specific peptidase 8): Cushing disease (ORPHA:96253, frequent)
